Organism: Mus musculus
Source: TFLink, small- and large-scale evidence (part 2 of 3)

Targets, continued:
Gm5447, Gm5464, Gm5475, Gm5617, Gm5622, Gm6034, Gm6899, Gm8369, Gm9776, Gm9903, Gm9922, Gm9958, Gmcl1, Gmds, Gmeb1, Gmeb2, Gmfb, Gmfg, Gmip, Gmnn, Gmppa, Gmppb, Gmpr, Gmpr2, Gmps,
Gna11, Gna12, Gna13, Gna14, Gna15, Gnai2, Gnai3, Gnas, Gnat1, Gnaz, Gnb1, Gnb2, Gne, Gng10, Gng2, Gng3, Gng5, Gng7, Gngt2, Gnl1, Gnl2, Gnl3, Gnl3l, Gnpat, Gnpda2,
Gnpnat1, Gnptab, Gnptg, Golga1, Golga2, Golga3, Golga4, Golga5, Golga7, Golgb1, Golim4, Golm1, Golm2, Golph3, Golph3l, Golt1b, Gon4l, Gon7, Gopc, Gorab, Gorasp1, Gorasp2, Gosr1, Gosr2, Got1,
Got2, Gpaa1, Gpalpp1, Gpam, Gpank1, Gpatch1, Gpatch11, Gpatch2, Gpatch2l, Gpatch3, Gpatch4, Gpatch8, Gpbp1, Gpbp1l1, Gpc5, Gpcpd1, Gpd1l, Gpd2, Gpi1, Gpkow, Gpn2, Gpn3, Gpr107, Gpr108, Gpr132,
Gpr137, Gpr137b, Gpr137c, Gpr146, Gpr155, Gpr160, Gpr171, Gpr18, Gpr180, Gpr183, Gpr19, Gpr55, Gpr65, Gprasp1, Gps1, Gps2, Gpsm1, Gpsm2, Gpsm3, Gpt, Gpt2, Gpx1, Gramd1a, Gramd1b, Gramd1c,
Gramd2b, Gramd4, Grap, Grb10, Grb14, Grb2, Grcc10, Grhl1, Grhpr, Grifin, Grik4, Gripap1, Grk2, Grk4, Grk5, Grk6, Grm6, Grm8, Grn, Grpel1, Grpel2, Grsf1, Grwd1, Gsdmd, Gse1,
Gsk3a, Gsk3b, Gskip, Gsn, Gspt1, Gss, Gsta2, Gstcd, Gstm1, Gstm4, Gstm7, Gsto2, Gstp1, Gstt2, Gstt3, Gstz1, Gtf2a1, Gtf2a2, Gtf2b, Gtf2e1, Gtf2e2, Gtf2f1, Gtf2f2, Gtf2h1, Gtf2h2,
Gtf2h3, Gtf2h4, Gtf2h5, Gtf2i, Gtf2ird1, Gtf2ird2, Gtf3a, Gtf3c1, Gtf3c2, Gtf3c3, Gtf3c4, Gtf3c5, Gtf3c6, Gtpbp1, Gtpbp10, Gtpbp2, Gtpbp3, Gtpbp4, Gtpbp6, Gtpbp8, Gtse1, Gucd1, Guf1, Guk1, Gusb,
Gxylt1, Gypa, Gypc, Gys1, Gzf1, H13, H1f2, H1f4, H2-D1, H2-DMb1, H2-DMb2, H2-Eb1, H2-K1, H2-M3, H2-Q7, H2-T22, H2-T23, H2-T24, H2ac11, H2ac13, H2ac18, H2ac20, H2ac21, H2ac22, H2ac23,
H2ac25, H2ac4, H2ac6, H2ac7, H2ac8, H2aj, H2ax, H2az1, H2az2, H2bc14, H2bc18, H2bc21, H2bc4, H2bc9, H3-3a, H3c1, H3c2, H4c1, H60b, H6pd, Hacd2, Hacd3, Hacd4, Hace1, Hacl1,
Hacl2, Hadha, Haghl, Hap1, Harbi1, Hars1, Hars2, Haspin, Hat1, Haus1, Haus2, Haus3, Haus4, Haus5, Haus6, Haus8, Hax1, Hbp1, Hbs1l, Hccs, Hcfc1, Hcfc1r1, Hcfc2, Hcls1, Hcst,
Hdac1, Hdac10, Hdac5, Hdac6, Hdac7, Hdac8, Hddc2, Hddc3, Hdgf, Hdgfl2, Hdhd2, Hdhd3, Hdhd5, Hdlbp, Heatr1, Heatr5a, Heatr5b, Heatr6, Hectd3, Hectd4, Heg1, Helb, Helq, Helz, Helz2,
Hemk1, Hemk2, Hepacam2, Herc2, Herc3, Herc4, Herc6, Herpud2, Hes1, Hes6, Hexb, Hexim1, Hexim2, Hey2, Hgf, Hgfac, Hgh1, Hgs, Hgsnat, Hhat, Hhex, Hibadh, Hibch, Hic1, Hic2,
Hid1, Hif1a, Hif1an, Higd1a, Higd2a, Hikeshi, Hilpda, Hinfp, Hint1, Hint2, Hint3, Hip1, Hipk1, Hipk2, Hipk3, Hira, Hirip3, Hist1h2ap, Hivep1, Hivep2, Hivep3, Hjurp, Hk1, Hk2, Hltf,
Hlx, Hmbox1, Hmbs, Hmcn1, Hmg20a, Hmg20b, Hmgb1, Hmgb2, Hmgcl, Hmgcr, Hmgcs1, Hmgn1, Hmgn2, Hmgn3, Hmgxb3, Hmgxb4, Hmox1, Hmox2, Hmx2, Hnmt, Hnrnpa0, Hnrnpa1, Hnrnpa2b1, Hnrnpa3, Hnrnpab,
Hnrnpc, Hnrnpd, Hnrnpdl, Hnrnpf, Hnrnph1, Hnrnph2, Hnrnph3, Hnrnpk, Hnrnpl, Hnrnpll, Hnrnpm, Hnrnpr, Hnrnpu, Hnrnpul1, Hnrnpul2, Hoga1, Homer1, Homer3, Homez, Hook2, Hook3, Hoxa3, Hoxa4, Hoxa7, Hoxc10,
Hoxc5, Hp1bp3, Hpcal1, Hpf1, Hpn, Hprt1, Hps1, Hps3, Hps4, Hps5, Hps6, Hpse2, Hras, Hrh1, Hrh4, Hrob, Hs1bp3, Hs2st1, Hs3st3b1, Hs6st1, Hsbp1, Hscb, Hsd11b1, Hsd11b2, Hsd17b10,
Hsd17b11, Hsd17b12, Hsd17b4, Hsd17b7, Hsd3b7, Hsdl1, Hsdl2, Hsf1, Hsf2bp, Hsh2d, Hsp90aa1, Hsp90ab1, Hsp90b1, Hspa13, Hspa14, Hspa2, Hspa4, Hspa4l, Hspa5, Hspa8, Hspb6, Hspb9, Hspbap1, Hspbp1, Hspd1,
Hspe1, Hsph1, Htatip2, Htatsf1, Htra2, Hus1, Hus1b, Huwe1, Hvcn1, Hyal2, Hyal3, Hycc1, Hycc2, Hydin, Hyi, Hykk, Hyls1, Hyou1, Hypk, Iars1, Iars2, Iba57, Ibtk, Ica1, Icam1,
Icam2, Icam5, Ice1, Ice2, Icmt, Id2, Id3, Idh1, Idh3a, Idh3b, Idh3g, Idnk, Ido2, Ids, Idua, Ier2, Ier3, Ier3ip1, Ier5, Ier5l, Iffo1, Iffo2, Ifi206, Ifi208, Ifi209,
Ifi213, Ifi214, Ifi27, Ifi27l2a, Ifi35, Ifi47, Ifih1, Ifit1, Ifit1bl1, Ifit1bl2, Ifit2, Ifitm2, Ifnar1, Ifngr1, Ifngr2, Ifnlr1, Ifrd1, Ifrd2, Ift122, Ift140, Ift172, Ift20, Ift22, Ift25, Ift27,
Ift38, Ift43, Ift46, Ift52, Ift54, Ift56, Ift57, Ift70a1, Ift70a2, Ift70b, Ift74, Ift80, Ift81, Ift88, Iftap, Igbp1, Igf2r, Igfals, Igfbp2, Igfbp4, Ighmbp2, Igkv10-95, Igkv10-96, Igkv14-100, Igsf8,
Igsf9, Igtp, Ik, Ikbip, Ikbkb, Ikbke, Ikbkg, Ikzf2, Ikzf3, Ikzf5, Il10rb, Il11ra1, Il12a, Il12rb1, Il12rb2, Il15ra, Il16, Il17f, Il17ra, Il17rd, Il18r1, Il18rap, Il1rl2, Il20rb, Il21r,
Il27ra, Il2ra, Il2rb, Il2rg, Il3, Il3ra, Il4, Il4i1, Il4ra, Il6ra, Il6st, Il7r, Ildr1, Ilf2, Ilf3, Ilk, Ilkap, Ilrun, Immp2l, Immt, Imp3, Imp4, Impa1, Impa2, Impact,
Impdh1, Impdh2, Inafm1, Inafm2, Inca1, Incenp, Inf2, Ing1, Ing2, Ing3, Ing4, Ing5, Inhca, Inip, Inka1, Inka2, Ino80, Ino80b, Ino80c, Ino80e, Inpp1, Inpp4a, Inpp4b, Inpp5a, Inpp5b,
Inpp5d, Inpp5e, Inpp5f, Inpp5k, Inppl1, Insig1, Insig2, Insl6, Insr, Insyn2b, Ints1, Ints10, Ints11, Ints12, Ints13, Ints14, Ints2, Ints3, Ints4, Ints5, Ints6, Ints7, Ints8, Ints9, Invs,
Ip6k1, Ip6k2, Ipcef1, Ipmk, Ipo11, Ipo13, Ipo4, Ipo5, Ipo7, Ipo8, Ipo9, Ipp, Ippk, Iqank1, Iqcc, Iqce, Iqcg, Iqch, Iqck, Iqgap1, Iqgap2, Iqgap3, Iqsec1, Irag2, Irak1,
Irak1bp1, Irak2, Irak4, Ireb2, Irf1, Irf2, Irf2bp1, Irf2bp2, Irf2bpl, Irf3, Irf4, Irf5, Irf7, Irf8, Irf9, Irgm1, Irgm2, Irgq, Irs2, Isca1, Isca2, Iscu, Isg20, Isg20l2, Islr2,
Isoc2a, Isoc2b, Ist1, Isy1, Isyna1, Itch, Itfg1, Itfg2, Itga2b, Itga3, Itga4, Itga6, Itgal, Itgav, Itgb1, Itgb1bp1, Itgb2, Itgb3, Itgb3bp, Itgb5, Itgb7, Itk, Itm2b, Itm2c, Itpa,
Itpk1, Itpka, Itpkb, Itpkc, Itpr1, Itpr3, Itprid2, Itprip, Itpripl1, Itpripl2, Itsn1, Itsn2, Ivd, Ivns1abp, Iws1, Izumo1, Izumo4, Jade1, Jagn1, Jak1, Jak2, Jak3, Jakmip1, Jarid2, Jcad,
Jdp2, Jkamp, Jmjd1c, Jmjd4, Jmjd6, Jmjd7, Jmjd8, Josd2, Jpt1, Jpt2, Jrkl, Jtb, Jun, Junb, Kansl1, Kansl1l, Kansl2, Kansl3, Kantr, Kars1, Kat14, Kat2a, Kat2b, Kat5, Kat6a,
Kat6b, Kat7, Kat8, Katna1, Katnal1, Katnb1, Katnbl1, Katnip, Kazald1, Kazn, Kbtbd2, Kbtbd3, Kbtbd4, Kbtbd6, Kbtbd7, Kbtbd8, Kcmf1, Kcna2, Kcna7, Kcnab2, Kcnab3, Kcne3, Kcnip2, Kcnj10, Kcnj2,
Kcnk10, Kcnk6, Kcnn3, Kcnn4, Kcnq1, Kctd1, Kctd10, Kctd11, Kctd12, Kctd13, Kctd15, Kctd18, Kctd2, Kctd21, Kctd5, Kctd6, Kctd7, Kctd9, Kdelr1, Kdelr3, Kdg4, Kdm1a, Kdm1b, Kdm2b, Kdm3a,
Kdm3b, Kdm4a, Kdm4b, Kdm4c, Kdm4d, Kdm5a, Kdm5b, Kdm5c, Kdm5d, Kdm6a, Kdm6b, Kdm7a, Kdm8, Kdsr, Keap1, Khdc4, Khdrbs1, Khnyn, Khsrp, Kiaa0100, Kiaa0895, Kidins220, Kif11, Kif13a, Kif13b,
Kif14, Kif15, Kif16b, Kif18a, Kif18b, Kif19a, Kif1c, Kif20a, Kif20b, Kif21b, Kif22, Kif23, Kif24, Kif2a, Kif2c, Kif3a, Kif3b, Kif5c, Kif9, Kifap3, Kifbp, Kifc1, Kifc2, Kifc3, Kifc5b,
Kin, Kiss1r, Kiz, Klc2, Klf10, Klf13, Klf16, Klf2, Klf7, Klf9, Klhdc10, Klhdc2, Klhdc3, Klhdc4, Klhdc8b, Klhl11, Klhl12, Klhl15, Klhl18, Klhl2, Klhl20, Klhl21, Klhl23, Klhl24, Klhl25,
Klhl28, Klhl32, Klhl35, Klhl36, Klhl42, Klhl6, Klhl7, Klhl8, Klhl9, Klra2, Kmt2a, Kmt2b, Kmt2d, Kmt2e, Kmt5a, Kmt5c, Knl1, Knop1, Knstrn, Kntc1, Kpna1, Kpna2, Kpna3, Kpna4, Kpna6,
Kpna7, Kpnb1, Kptn, Krabd3, Kras, Krcc1, Kri1, Krit1, Krr1, Krt222, Krtcap2, Ksr1, Kti12, Ktn1, Kxd1, Kyat1, Kyat3, L1cam, L3hypdh, L3mbtl2, Lacc1, Lactb, Lad1, Lage3, Lamb3,
Lamp1, Lamp2, Lamtor1, Lamtor2, Lamtor3, Lamtor4, Lamtor5, Lancl1, Lancl2, Lap3, Laptm5, Large2, Larp1, Larp1b, Larp4, Larp4b, Larp7, Lars1, Lars2, Las1l, Lasp1, Lat, Lat2, Lats1, Lats2,
Lax1, Lbh, Lbhd1, Lbp, Lbr, Lbx1, Lca5, Lca5l, Lck, Lclat1, Lcmt1, Lcmt2, Lcor, Lcorl, Lcp2, Ldah, Ldb1, Ldha, Ldlrap1, Lef1, Lefty1, Lekr1, Lemd2, Lemd3, Leng1,
Leng8, Leo1, Leprot, Letm1, Letm2, Letmd1, Lfng, Lgals1, Lgals3bp, Lgals8, Lgals9, Lgmn, Lgr6, Lhfpl7, Lhpp, Lias, Liat1, Lig1, Lig3, Lig4, Lilra6, Lima1, Limd1, Limd2, Lime1,
Limk1, Limk2, Lims1, Lin37, Lin52, Lin54, Lin7b, Lin7c, Lin9, Lingo1, Lins1, Lipa, Lipe, Liph, Lipt1, Litaf, Lix1, Lix1l, Llgl1, Llgl2, Llph, Lman1, Lman2, Lman2l, Lmbr1,
Lmbr1l, Lmbrd1, Lmbrd2, Lmf1, Lmf2, Lmna, Lmnb1, Lmnb2, Lmo1, Lmo2, Lmo4, Lmo7, Lmtk2, Lmtk3, Lnpep, Lnpk, Lnx2, Lonp1, Lonp2, Loxl3, Lpar5, Lpar6, Lpcat3, Lpcat4, Lpin1,
Lpin2, Lpin3, Lpp, Lpxn, Lratd2, Lrba, Lrch3, Lrch4, Lrguk, Lrif1, Lrig1, Lrig2, Lrmda, Lrp10, Lrp11, Lrp12, Lrp8, Lrpap1, Lrpprc, Lrr1, Lrrc1, Lrrc14, Lrrc23, Lrrc24, Lrrc25,
Lrrc27, Lrrc28, Lrrc3c, Lrrc40, Lrrc41, Lrrc42, Lrrc45, Lrrc46, Lrrc47, Lrrc49, Lrrc51, Lrrc56, Lrrc57, Lrrc58, Lrrc59, Lrrc61, Lrrc66, Lrrc73, Lrrc75a, Lrrc8a, Lrrc8c, Lrrc8d, Lrrfip1, Lrrfip2, Lrriq3,
Lrrk1, Lrsam1, Lrwd1, Lsg1, Lsm1, Lsm10, Lsm11, Lsm12, Lsm14a, Lsm14b, Lsm2, Lsm3, Lsm4, Lsm5, Lsm6, Lsm7, Lsm8, Lsp1, Lss, Lst1, Lta, Lta4h, Ltb, Ltbr, Ltk,
Ltn1, LTO1, Ltv1, Luc7l, Luc7l2, Luc7l3, Lxn, Ly6e, Ly6k, Ly86, Ly9, Ly96, Lyar, Lyl1, Lyn, Lypla1, Lypla2, Lyrm1, Lyrm2, Lyrm4, Lyrm7, Lyrm9, Lyset, Lysmd1, Lysmd2,
Lysmd3, Lysmd4, Lyst, Lyz2, Lyzl4, Lzic, Lztfl1, Lztr1, Lzts2, M6pr, Macf1, Macir, Maco1, Macroh2a1, Mad1l1, Mad2l1, Mad2l1bp, Madd, Maea, Maf, Maf1, Mafa, Maff, Mafg, Mafk,
Mageb3, Mageh1, Magoh, Magohb, Magt1, Maip1, Mak16, Malsu1, Malt1, Maml1, Maml3, Man1a, Man1a2, Man1b1, Man2a1, Man2a2, Man2b1, Man2b2, Man2c1, Manba, Manbal, Manea, Manf, Map10, Map1lc3a,
Map1lc3b, Map1s, Map2k1, Map2k2, Map2k3, Map2k4, Map2k5, Map2k6, Map2k7, Map3k10, Map3k11, Map3k12, Map3k14, Map3k2, Map3k20, Map3k3, Map3k4, Map3k5, Map3k6, Map3k7, Map3k8, Map3k9, Map4, Map4k1, Map4k2,
Map4k3, Map4k4, Map6, Map7d1, Map9, Mapda, Mapk1, Mapk10, Mapk14, Mapk1ip1, Mapk1ip1l, Mapk3, Mapk6, Mapk7, Mapk8, Mapk8ip1, Mapk8ip3, Mapk9, Mapkap1, Mapkapk2, Mapkapk3, Mapkapk5, Mapkbp1, Mapre1, Mapre2,
Mapre3, Mapt, Marchf2, Marchf3, Marchf5, Marchf6, Marchf7, Marchf8, Marcks, Marf1, Mark2, Mark3, Mars1, Mars2, Marveld1, Maskbp3, Mast1, Mast2, Mast3, Mast4, Mastl, Mat2b, Matcap1, Mau2, Mavs,
Max, Mbd2, Mbd3, Mbd4, Mbd5, Mbd6, Mbip, Mblac1, Mblac2, Mbnl1, Mbnl2, Mbnl3, Mboat1, Mboat7, Mbtd1, Mbtps1, Mbtps2, Mc1r, Mc5r, Mcat, Mccc1, Mcee, Mcf2l, Mcfd2, Mcl1,
Mcm10, Mcm2, Mcm3, Mcm3ap, Mcm4, Mcm6, Mcm7, Mcm8, Mcmbp, Mcoln1, Mcoln3, Mcph1, Mcrip1, Mcrip2, Mcrs1, Mctp1, Mctp2, Mcts1, Mcu, Mcub, Mcur1, Mdc1, Mdfic, Mdh1, Mdh1b,
Mdh2, Mdm2, Mdm4, Mdn1, Mdp1, Me2, Mea1, Meaf6, Meak7, Mecp2, Mecr, Med1, Med10, Med11, Med12, Med13, Med14, Med15, Med16, Med17, Med18, Med19, Med20, Med21, Med22,
Med24, Med25, Med26, Med27, Med28, Med29, Med30, Med31, Med4, Med6, Med7, Med8, Med9, Mef2a, Mef2c, Mef2d, Megf8, Mei1, Meig1, Meiob, Meis1, Meis2, Meis3, Melk, Men1,
Mepce, Mertk, Mesd, Metap1, Metap2, Metrnl, Mettl1, Mettl13, Mettl14, Mettl15, Mettl16, Mettl17, Mettl18, Mettl2, Mettl21a, Mettl23, Mettl25, Mettl25b, Mettl26, Mettl27, Mettl28, Mettl3, Mettl4, Mettl5, Mettl6,
Mettl8, Mettl9, Mex3a, Mex3b, Mex3c, Mfap1a, Mfap1b, Mfap3, Mff, Mfge8, Mfhas1, Mfn1, Mfn2, Mfng, Mfsd1, Mfsd11, Mfsd12, Mfsd8, Mga, Mgat1, Mgat2, Mgat4a, Mgat4b, Mgat5, Mgat5b,
Mgme1, Mgmt, Mgst3, Mia2, Mia3, Mib1, Mib2, Mical1, Micall1, Micall2, Micos10, Micos13, Micu1, Micu2, Mid1, Mid1ip1, Mid2, Mideas, Midn, Mief1, Mief2, Mien1, Mier1, Mier3, Mif,
Mif4gd, Miga1, Miga2, Miip, Milr1, Mims1, Mims2, Minar1, Mindy1, Mindy2, Mindy3, Mindy4, Mink1, Minpp1, Mios, Mipep, Mipol1, Mis12, Mis18a, Mis18bp1, Misp3, Mitd1, Mitf, Mki67, Mkks,
Mknk1, Mknk2, Mkrn1, Mkrn2, Mks1, Mlec, Mlf1, Mlf2, Mlh1, Mlkl, Mllt1, Mllt10, Mllt11, Mllt3, Mllt6, Mlst8, Mlx, Mlxip, Mlycd, Mmaa, Mmab, Mmachc, Mmadhc, Mmd, Mmgt1,
Mmgt2, Mmp11, Mmp17, Mmp28, Mmp9, Mms19, Mms22l, Mmut, Mnat1, Mnd1, Mns1, Mnt, Moap1, Mob1a, Mob1b, Mob2, Mob3a, Mob3c, Mob4, Mocs1, Mocs3, Mogat2, Mogs, Mok, Mon1a,
Mon1b, Mon2, Morc2a, Morc3, Morf4l1, Morf4l2, Morn1, Morn2, Morn3, Morn5, Mosmo, Mospd1, Mospd2, Mospd3, Mov10, Mpc1, Mpc2, Mpdu1, Mpg, Mphosph10, Mphosph8, Mphosph9, Mpi, Mplkip, Mpnd,
Mpo, Mpp1, Mpp2, Mpp7, Mppe1, Mprip, Mpst, Mpv17, Mpv17l, Mpv17l2, Mpz, Mpzl1, Mpzl3, Mr1, Mrc1, Mre11a, Mrfap1, Mrgbp, Mrgpre, Mrgprx1, Mri1, Mrm1, Mrm2, Mrm3, Mrnip,
Mroh1, Mroh7, Mroh8, Mrpl1, Mrpl10, Mrpl11, Mrpl12, Mrpl13, Mrpl14, Mrpl15, Mrpl16, Mrpl17, Mrpl18, Mrpl19, Mrpl2, Mrpl20, Mrpl21, Mrpl22, Mrpl24, Mrpl27, Mrpl28, Mrpl3, Mrpl30, Mrpl32, Mrpl33,
Mrpl34, Mrpl35, Mrpl36, Mrpl37, Mrpl38, Mrpl39, Mrpl4, Mrpl40, Mrpl41, Mrpl42, Mrpl43, Mrpl44, Mrpl45, Mrpl48, Mrpl49, Mrpl50, Mrpl51, Mrpl52, Mrpl53, Mrpl54, Mrpl55, Mrpl57, Mrpl58, Mrpl9, Mrps10,
Mrps11, Mrps12, Mrps14, Mrps15, Mrps16, Mrps17, Mrps18a, Mrps18b, Mrps18c, Mrps2, Mrps21, Mrps22, Mrps23, Mrps24, Mrps25, Mrps26, Mrps27, Mrps30, Mrps31, Mrps33, Mrps34, Mrps35, Mrps5, Mrps6, Mrps7,
Mrps9, Mrrf, Mrs2, Mrtfa, Mrtfb, Mrto4, Ms4a1, Ms4a4b, Ms4a4c, Ms4a6b, Ms4a6c, Ms4a6d, Ms4a7, Msantd1, Msantd2, Msh2, Msh3, Msh4, Msh5, Msh6, Msi2, Msl1, Msl2, Msl3, Msl3l2,
Msmo1, Msn, Msrb1, Mst1, Msto1, Mt1, Mta2, Mta3, Mtap, Mtbp, Mtch1, Mtch2, Mtcp1, Mtdh, Mterf1a, Mterf1b, Mterf2, Mterf3, Mterf4, Mtf1, Mtf2, Mtfmt, Mtfr1, Mtfr1l, Mtfr2,
Mtg1, Mtg2, Mthfd1, Mthfd1l, Mthfd2l, Mthfr, Mthfs, Mthfsd, Mtif2, Mtif3, Mtln, Mtm1, Mtmr10, Mtmr12, Mtmr14, Mtmr2, Mtmr3, Mtmr4, Mtmr6, Mtmr9, Mtnap1, Mto1, Mtor, Mtpap, Mtpn,
Mtr, Mtres1, Mtrex, Mtrf1l, Mtrr, Mttp, Mtus1, Mtx1, Mtx2, Mtx3, Muc1, Mul1, Mus81, Mutyh, Mvb12a, Mvb12b, Mvd, Mvk, Mxd1, Mxd3, Mxd4, Mxi1, Myadm, Mybbp1a, Mybl2,
Mybpc2, Mycbp, Mycbp2, Mycbpap, Myd88, Mydgf, Myg1, Myh10, Myh9, Myl10, Myl12a, Myl12b, Myl4, Myl6, Myl6b, Mylk3, Mylpf, Mynn, Myo10, Myo18a, Myo19, Myo1c, Myo1d, Myo1e, Myo1f,
Myo1g, Myo7a, Myo9a, Myo9b, Myom3, Myorg, Mypop, Mysm1, Myzap, Mzb1, Mzf1, Mzt1, Mzt2, N4bp1, N4bp2, N4bp2l1, N4bp2l2, N4bp3, Naa10, Naa12, Naa15, Naa16, Naa20, Naa25, Naa30,
Naa35, Naa38, Naa40, Naa50, Naa60, Nab2, Nabp1, Nabp2, Nacc1, Nadk, Nadsyn1, Nae1, Naf1, Naga, Nagk, Naglu, Nagpa, Naip2, Naip5, Naip6, Nampt, Nanos1, Nanp, Nans, Nap1l1,
Nap1l4, Napa, Napepld, Napg, Napsa, Narf, Nars1, Nars2, Nasp, Nat10, Nat2, Nat8f1, Nat8f4, Nat9, Natd1, Nav2, Naxd, Naxe, Nbas, Nbdy, Nbeal1, Nbeal2, Nbr1, Ncapd2, Ncapg,
Ncapg2, Ncaph, Ncaph2, Ncbp1, Ncbp2, Ncbp2as2, Ncbp3, Nccrp1, Ncdn, Nceh1, Ncf2, Ncf4, Nck1, Nck2, Nckap1, Nckap1l, Nckap5l, Nckipsd, Ncln, Ncoa2, Ncoa4, Ncoa5, Ncoa7, Ncor2, Ncstn,
Ndc1, Ndc80, Nde1, Ndel1, Ndfip2, Ndor1, Ndrg2, Ndrg3, Ndst3, Ndufa1, Ndufa10, Ndufa11, Ndufa12, Ndufa13, Ndufa2, Ndufa3, Ndufa5, Ndufa6, Ndufa7, Ndufa8, Ndufa9, Ndufab1, Ndufaf1, Ndufaf2, Ndufaf3,
Ndufaf4, Ndufaf5, Ndufaf6, Ndufaf7, Ndufaf8, Ndufb10, Ndufb2, Ndufb4, Ndufb5, Ndufb6, Ndufb7, Ndufb8, Ndufb9, Ndufc1, Ndufc2, Ndufs1, Ndufs2, Ndufs3, Ndufs4, Ndufs5, Ndufs6, Ndufs7, Ndufs8, Ndufv1, Ndufv2,
Ndufv3, Necap1, Necap2, Nectin2, Nedd1, Nedd4, Nedd8, Nedd9, Neil1, Neil2, Nek1, Nek11, Nek2, Nek4, Nek6, Nek7, Nek9, Nelfa, Nelfb, Nelfe, Nemf, Nemp1, Nemp2, Net1, Neu1,
Neurl2, Neurl3, Neurl4, Neurog3, Nexn, Nf1, Nf2, Nfam1, Nfat5, Nfatc2, Nfatc2ip, Nfatc3, Nfe2l1, Nfia, Nfkb1, Nfkb2, Nfkbia, Nfkbib, Nfkbid, Nfkbie, Nfkbil1, Nfkbiz, Nfrkb, Nfs1, Nfu1,
Nfx1, Nfxl1, Nfya, Nfyb, Nfyc, Ngdn, Ngly1, Ngrn, Nhej1, Nherf1, Nhlrc3, Nhp2, Nhsl1, Niban1, Niban2, Niban3, Nicn1, Nif3l1, Nifk, Ninj2, Ninl, Nip7, Nipa2, Nipal3, Nipbl,
Nipsnap2, Nipsnap3b, Nisch, Nit1, Nkap, Nkapd1, Nkapl, Nkiras1, Nkiras2, Nkrf, Nktr, Nle1, Nlgn2, Nlgn3, Nlk, Nln, Nlrc3, Nlrc4, Nlrp10, Nlrp1a, Nlrp1b, Nlrx1, Nmbr, Nmd3, Nme1,
Nme2, Nme3, Nme7, Nmi, Nmnat1, Nmnat2, Nmnat3, Nmrk1, Nmt1, Nmt2, Nnt, Noa1, Noazfp, Nob1, Noc2l, Noc3l, Noc4l, Noct, Nod2, Nol10, Nol11, Nol12, Nol4l, Nol6, Nol7,
Nol8, Nol9, Nolc1, Nom1, Nomo1, Nono, Nop10, Nop14, Nop16, Nop2, Nop53, Nop56, Nop58, Nop9, Nopchap1, Nos2, Nosip, Nostrin, Notch1, Noxa1, Npat, Npc1, Npc2, Npcd, Npdc1,
Npepl1, Npepps, Nphp1, Nphp3, Nphp4, Nploc4, Npm1, Npm3, Nppb, Nprl2, Nprl3, Nptn, Nqo1, Nqo2, Nr1d2, Nr1h2, Nr1h3, Nr2c1, Nr2c2, Nr2c2ap, Nr3c2, Nr4a2, Nr4a3, Nr6a1, Nradd,
Nrarp, Nras, Nrbf2, Nrbp1, Nrdc, Nrde2, Nrf1, Nrg4, Nrip1, Nrp1, Nrros, Nrtn, Nrxn2, Nsa2, Nsd3, Nsdhl, Nsfl1c, Nsg2, Nsl1, Nsmaf, Nsmce1, Nsmce2, Nsmce3, Nsmce4a, Nsrp1,
Nsun2, Nsun3, Nsun4, Nsun5, Nsun6, Nsun7, Nt5c, Nt5c3, Nt5dc3, Nt5m, Ntan1, Ntaq1, Nthl1, Ntmt1, Ntng2, Nub1, Nubp2, Nubpl, Nucb1, Nucb2, Nucks1, Nucleolin, Nudc, Nudcd3, Nudt1,
Nudt13, Nudt14, Nudt16, Nudt16l1, Nudt17, Nudt18, Nudt19, Nudt2, Nudt21, Nudt22, Nudt3, Nudt5, Nudt6, Nudt7, Nudt8, Nudt9, Nuf2, Nufip1, Nufip2, Numb, Numbl, Nup107, Nup133, Nup153, Nup155,
Nup188, Nup205, Nup210, Nup214, Nup35, Nup37, Nup42, Nup43, Nup50, Nup54, Nup58, Nup88, Nup93, Nupr2, Nus1, Nusap1, Nutf2, Nvl, Nxf1, Nxf7, Nxn, Nxpe3, Nxt1, Nxt2, Oaf,
Oard1, Oas1b, Oas1c, Oas3, Oasl2, Oat, Oaz1, Oaz2, Obi1, Ocel1, Ociad1, Odad1, Odad3, Odad4, Odc1, Odf2, Odf2l, Odr4, Oga, Ogdh, Ogfod1, Ogfod2, Ogfr, Ogfrl1, Ogg1,
Ogt, Oip5, Oit3, Ola1, Olfm1, Olfm4, Olfml2b, Oma1, Oosp1, Opa1, Opa3, Oplah, Opn1sw, Opn3, Or10aa1, Or2v1, Or52b4i, Or52n4, Or5ak22, Orai1, Orai2, Orai3, Orc1, Orc2, Orc3,
Orc4, Orc5, Orc6, Ormdl1, Ormdl2, Ormdl3, Os9, Osbp, Osbpl11, Osbpl2, Osbpl3, Osbpl5, Osbpl6, Osbpl7, Osbpl8, Osbpl9, Oscp1, Oser1, Osgep, Osgepl1, Osgin1, Osgin2, Osm, Ost4, Ostc,
Ostf1, Ostm1, Otos, Otub1, Otud1, Otud3, Otud4, Otud5, Otud6b, Otud7b, Otulin, Ovca2, Oxa1l, Oxct1, Oxld1, Oxnad1, Oxr1, Oxsm, Oxsr1, P2rx1, P2rx4, P2rx7, P2ry10, P2ry14, P4ha1,
P4hb, P4htm, Pa2g4, Pabir1, Pabir2, Pabpc1, Pabpc4, Pabpn1, Pacc1, Pacrg, Pacrgl, Pacs1, Pacs2, Pacsin2, Padi2, Paf1, Pafah1b1, Pafah1b2, Pafah1b3, Pafah2, Pagr1a, Pagr1b, Paics, Paip2, Paip2b,
Pak1ip1, Pak2, Pak4, Palb2, Pald1, Pals1, Pamr1, Pan2, Pan3, Pank2, Pank3, Panx1, Paox, Papola, Papolg, Papss1, Paqr3, Paqr5, Paqr7, Paqr8, Pard3, Pard6a, Pard6b, Parg, Park7,
Parl, Parm1, Parn, Parp10, Parp11, Parp14, Parp16, Parp2, Parp3, Parp4, Parp6, Parp9, Parpbp, Pars2, Parvg, Pask, Pate2, Patj, Patl1, Patz1, Pax5, Pax6, Paxbp1, Paxip1, Paxx,
Pbdc1, Pbk, Pbld1, Pbld2, Pbrm1, Pbx3, Pbx4, Pbxip1, Pcbd1, Pcbd2, Pcbp1, Pcbp2, Pcbp4, Pcca, Pcdhb12, Pcdhb16, Pced1a, Pcf11, Pcgf1, Pcgf3, Pcgf5, Pcgf6, Pcid2, Pcif1, Pcm1,
Pcmt1, Pcmtd2, Pcna, Pcnp, Pcnx3, Pcnx4, Pcp4, Pcsk4, Pcsk7, Pcsk9, Pctp, Pcx, Pcyox1, Pcyox1l, Pcyt1a, Pcyt2, Pdap1, Pdcd10, Pdcd11, Pdcd2, Pdcd2l, Pdcd4, Pdcd5, Pdcd6, Pdcd6ip,
Pdcd7, Pdcl, Pdcl3, Pde11a, Pde12, Pde1c, Pde4a, Pde4b, Pde4d, Pde6d, Pde7a, Pde8a, Pdf, Pdgfra, Pdia3, Pdia4, Pdia6, Pdik1l, Pdk2, Pdk3, Pdlim2, Pdlim5, Pdp1, Pdp2, Pdpk1,
Pdpr, Pdrg1, Pds5a, Pds5b, Pdss1, Pdss2, Pdxdc1, Pdxk, Pdxp, Pdzd11, Pea15a, Peak1, Pear1, Pecam1, Peds1, Pef1, Peli1, Pelo, Pelp1, Pemt, Per1, Per2, Per3, Pes1, Pet100,
Pet117, Pex1, Pex11a, Pex11b, Pex11g, Pex12, Pex13, Pex14, Pex16, Pex26, Pex3, Pex5, Pex6, Pex7, Pf4, Pfas, Pfdn1, Pfdn2, Pfdn4, Pfdn5, Pfdn6, Pfkfb1, Pfkfb2, Pfkfb3, Pfkfb4,
Pfkl, Pfkm, Pfkp, Pfn1, Pgam1, Pgam5, Pgap2, Pgap3, Pgap6, Pgbd1, Pgbd5, Pgd, Pgghg, Pggt1b, Pgk1, Pgls, Pglyrp1, Pglyrp2, Pgm2, Pgm2l1, Pgm3, Pgp, Pgpep1, Pgrmc2, Pgs1,
Phactr3, Phactr4, Phax, Phb1, Phb2, Phc2, Phc3, Pheta1, Pheta2, Phf1, Phf10, Phf11a, Phf11b, Phf12, Phf13, Phf14, Phf19, Phf20, Phf20l1, Phf21a, Phf21b, Phf23, Phf24, Phf3, Phf5a,
Phf6, Phf7, Phf8, Phip, Phka2, Phkb, Phkg2, Phlda3, Phldb1, Phldb3, Phlpp1, Phlpp2, Phospho2, Phrf1, Phtf1, Phtf2, Phxr2, Phyh, Phyhd1, Phykpl, Pi16, Pi4k2a, Pi4ka, Pi4kb, Pias1,
Pias2, Pias3, Pias4, Picalm, Pick1, Pidd1, Pierce2, Pif1, Piga, Pigb, Pigc, Pigf, Pigg, Pigh, Pigk, Pigl, Pigm, Pign, Pigo, Pigq, Pigs, Pigt, Pigu, Pigv, Pigx,
Pigz, Pih1d1, Pih1d2, Pik3ap1, Pik3c2a, Pik3c3, Pik3ca, Pik3cd, Pik3cg, Pik3ip1, Pik3r1, Pik3r2, Pik3r3, Pik3r4, Pik3r5, Pik3r6, Pikfyve, Pilrb2, Pim2, Pim3, Pimreg, Pin1, Pin4, Pinx1, Pip4k2a,
Pip4k2b, Pip4k2c, Pip4p1, Pip4p2, Pip5k1a, Pip5k1c, Pisd, Pithd1, Pitpna, Pitpnb, Pitpnc1, Pitpnm1, Pitpnm2, Pitpnm3, Pitrm1, Pitx3, Pja2, Pjvk, Pkd1, Pkib, Pkig, Pklr, Pkm, Pkmyt1, Pkn1,
Pkn2, Pkn3, Pknox1, Pkp2, Pkp3, Pla2g15, Pla2g6, Plaa, Plag1, Plagl2, Plat, Plbd2, Plcb2, Plcl1, Plcl2, Plcxd2, Pld1, Pld2, Pld3, Pld4, Plec, Plek, Plek2, Plekha1, Plekha2,
Plekha3, Plekha4, Plekha7, Plekha8, Plekhb1, Plekhb2, Plekhf2, Plekhg2, Plekhg5, Plekhj1, Plekhm1, Plekhm2, Plekhm3, Plekho2, Plgrkt, Plin3, Plk3, Plk4, Plod1, Plod3, Plp2, Plpbp, Plpp1, Plpp5, Plpp6,
Plpp7, Plrg1, Pls3, Plscr3, Pltp, Plxnb3, Plxnc1, Plxnd1, Pmepa1, Pmf1, Pml, Pmm1, Pmm2, Pmpca, Pmpcb, Pms1, Pms2, Pnisr, Pnkd, Pnkp, Pnma1, Pnn, Pno1, Pnp, Pnpla2,
Pnpla3, Pnpla6, Pnpla7, Pnpla8, Pnpo, Pnpt1, Pnrc1, Pnrc2, Poc1a, Poc1b, Poc5, Podnl1, Pofut1, Pofut2, Pogk, Poglut1, Poglut2, Pogz, Pola1, Pola2, Pold1, Pold2, Pold3, Pold4, Poldip2,
Poldip3, Pole3, Pole4, Polg, Polg2, Polh, Poli, Polk, Poll, Polm, Poln, Polq, Polr1a, Polr1b, Polr1c, Polr1d, Polr1e, Polr1f, Polr1g, Polr1h, Polr1has, Polr2a, Polr2b, Polr2c, Polr2d,
Polr2e, Polr2f, Polr2g, Polr2h, Polr2i, Polr2j, Polr2k, Polr2m, Polr3a, Polr3b, Polr3c, Polr3d, Polr3e, Polr3f, Polr3g, Polr3gl, Polr3h, Polr3k, Polrmt, Pom121, Pomgnt1, Pomk, Pomp, Pomt1, Pon2,
Pon3, Pop1, Pop4, Pop5, Pop7, Popdc2, Por, Pot1a, Pot1b, Pou2af1, Pou2f1, Pou2f2, Pou6f1, Pou6f2, Ppa2, Ppan, Ppara, Ppard, Ppat, Ppcdc, Ppcs, Ppdpf, Ppef2, Ppfia1, Ppfia3,
Ppfibp1, Ppfibp2, Pphln1, Ppia, Ppib, Ppid, Ppie, Ppif, Ppig, Ppih, Ppil1, Ppil2, Ppil3, Ppil4, Ppip5k1, Ppm1a, Ppm1b, Ppm1d, Ppm1e, Ppm1f, Ppm1g, Ppm1h, Ppm1j, Ppm1k, Ppm1m,
Ppme1, Ppox, Ppp1ca, Ppp1cb, Ppp1cc, Ppp1r10, Ppp1r11, Ppp1r12a, Ppp1r12b, Ppp1r12c, Ppp1r13l, Ppp1r14b, Ppp1r15a, Ppp1r15b, Ppp1r16a, Ppp1r16b, Ppp1r18, Ppp1r2, Ppp1r21, Ppp1r35, Ppp1r36dn, Ppp1r37, Ppp1r3e, Ppp1r7, Ppp1r8,
Ppp1r9b, Ppp2ca, Ppp2cb, Ppp2r1a, Ppp2r1b, Ppp2r2d, Ppp2r3a, Ppp2r3c, Ppp2r3d, Ppp2r5a, Ppp2r5b, Ppp2r5c, Ppp2r5d, Ppp2r5e, Ppp3ca, Ppp3cb, Ppp3cc, Ppp3r1, Ppp4c, Ppp4r3a, Ppp4r3b, Ppp4r4, Ppp5c, Ppp6c, Ppp6r1,
Ppp6r3, Pprc1, Ppt1, Ppt2, Pptc7, Ppwd1, Pqbp1, Pradc1, Praf2, Pramel12, Prc1, Prcc, Prcd, Prcp, Prdm1, Prdm10, Prdm11, Prdm15, Prdm4, Prdm9, Prdx1, Prdx3, Prdx5, Prdx6, Preb,
Prelid1, Prelid2, Prelid3b, Prep, Prepl, Prex1, Prf1, Prg4, Prickle3, Prim1, Prim2, Prkab1, Prkab2, Prkacb, Prkag1, Prkag2, Prkag3, Prkar1a, Prkar1b, Prkar2b, Prkca, Prkcb, Prkcd, Prkce, Prkch,
Prkci, Prkcsh, Prkcz, Prkd2, Prkdc, Prkn, Prkra, Prkrip1, Prkx, Prmt2, Prmt3, Prmt5, Prmt6, Prmt7, Prmt9, Prnd, Prodh, Prorp, Prorsd1, Pros1, Proser1, Prox1, Prox2, Prpf18, Prpf19,
Prpf3, Prpf31, Prpf38a, Prpf38b, Prpf39, Prpf4, Prpf40a, Prpf40b, Prpf4b, Prpf6, Prpf8, Prps1, Prps1l3, Prps2, Prpsap2, Prr11, Prr12, Prr13, Prr14, Prr14l, Prr3, Prrc2a, Prrc2b, Prrc2c, Prrg1,
Prrg2, Prrg4, Prss36, Prss43, Prss50, Prune1, Prxl2a, Psap, Psat1, Psd, Psd3, Psd4, Psen1, Psen2, Psenen, Psg16, Psip1, Pskh1, Psma1, Psma2, Psma3, Psma4, Psma5, Psma6, Psma7,
Psmb1, Psmb2, Psmb3, Psmb4, Psmb5, Psmb6, Psmb7, Psmb8, Psmb9, Psmc1, Psmc2, Psmc3, Psmc3ip, Psmc4, Psmc5, Psmc6, Psmd1, Psmd10, Psmd11, Psmd12, Psmd13, Psmd14, Psmd2, Psmd3, Psmd4,
Psmd5, Psmd6, Psmd7, Psmd8, Psmd9, Psme1, Psme2, Psme3, Psme3ip1, Psme4, Psmf1, Psmg1, Psmg2, Psmg3, Psmg4, Pspc1, Psph, Pstpip1, Ptbp1, Ptbp3, Ptcd1, Ptcd2, Ptcd3, Ptdss1, Ptdss2,
Pten, Ptger4, Ptges2, Ptges3, Ptges3l, Ptgr2, Ptgr3, Ptk2, Ptk2b, Ptma, Ptms, Ptov1, Ptp4a1, Ptp4a2, Ptpa, Ptpn1, Ptpn11, Ptpn12, Ptpn13, Ptpn18, Ptpn21, Ptpn22, Ptpn23, Ptpn3, Ptpn4,
Ptpn6, Ptpn7, Ptpn9, Ptpra, Ptprc, Ptprcap, Ptprj, Ptprs, Ptpru, Ptrh1, Ptrh2, Ptrhd1, Pts, Pttg1, Pttg1ip, Puf60, Pum2, Pum3, Pura, Purb, Purg, Pus1, Pus10, Pus3, Pus7,
Pus7l, Pusl1, Pwp1, Pwp2, Pwwp2a, Pxk, Pxmp4, Pxn, Pxylp1, Pycard, Pycr2, Pygb, Pygl, Pygo2, Pym1, Pyroxd1, Qars1, Qdpr, Qki, Qng1, Qpctl, Qrich1, Qrsl1, Qser1, Qsox1,
Qtgal, Qtrt1, Qtrt2, R3hcc1l, R3hdm1, R3hdm2, R3hdm4, Rab10, Rab11a, Rab11b, Rab11fip1, Rab11fip2, Rab11fip5, Rab12, Rab13, Rab14, Rab18, Rab1a, Rab20, Rab21, Rab23, Rab24, Rab25, Rab27a, Rab28,
Rab29, Rab2a, Rab2b, Rab30, Rab32, Rab33b, Rab35, Rab36, Rab37, Rab38, Rab39a, Rab3a, Rab3d, Rab3gap1, Rab3gap2, Rab3ip, Rab40c, Rab42, Rab43, Rab4a, Rab4b, Rab5a, Rab5c, Rab5if, Rab6a,
Rab7, Rab8a, Rab8b, Rabac1, Rabep1, Rabep2, Rabepk, Rabgap1, Rabgap1l, Rabgef1, Rabggta, Rabif, Rabl2, Rabl3, Rabl6, Rac1, Rac2, Racgap1, Rack1, Rad1, Rad17, Rad18, Rad21, Rad23a, Rad23b,
Rad50, Rad51, Rad51ap1, Rad51b, Rad51c, Rad51d, Rad52, Rad54b, Rad54l, Rad54l2, Rad9a, Rad9b, Rae1, Raet1e, Raf1, Rai1, Rala, Ralb, Ralbp1, Ralgapa1, Ralgapa2, Ralgapb, Ralgds, Ralgps1, Ralgps2

Transcription factor: Elf1 (E74 like ETS transcription factor 1)
